Set: MHC class Ib protein binding
Species: Homo sapiens
Database: Harmonizome dataset GO Molecular Function Annotations 2023
Description: Interacting selectively and non-covalently with major histocompatibility complex class Ib molecules. (Gene Ontology, GO_0023029)
Link: http://amigo.geneontology.org/amigo/term/GO:0023029
Set type: molecular function
Association: gene-molecular function associations from curated gene annotations
Measurement: association by literature curation

Genes (8):
- KLRD1 (killer cell lectin like receptor D1)
- TAP2 (transporter 2, ATP binding cassette subfamily B member)
- LILRB1 (leukocyte immunoglobulin like receptor B1)
- LILRB2 (leukocyte immunoglobulin like receptor B2)
- CYRIB (CYFIP related Rac1 interactor B)
- KIR3DL2 (killer cell immunoglobulin like receptor, three Ig domains and long cytoplasmic tail 2)
- TAP1 (transporter 1, ATP binding cassette subfamily B member)
- KIR2DS4 (killer cell immunoglobulin like receptor, two Ig domains and short cytoplasmic tail 4 (gene/pseudogene))
